Organism: Bos taurus
Source: Gene Ontology annotations
Aspect: biological process
Evidence codes: IEA electronic annotation

Genes annotated directly (2):
- TBX20 (T-box transcription factor 20): involved in, IEA
- GATA4 (GATA binding protein 4): involved in, IEA

Further genes annotated to more specific terms (31):
ADAMTS19, ANK2, BMP4, BMP7, BMPR2, CITED2, ENG, GATA3, GATA6, GJA5, HAND1, HES1, HEYL, ID2, JAG1, LRP2, MAML1, NOG, NOTCH1, NOTCH2, NPHP3, NRP2, PROX1, ROBO2, SEMA3C,
SLIT3, SMAD7, STRA6, TBX2, WNT5A, ZFPM2

GO term: cardiac septum development
The progression of a cardiac septum over time, from its initial formation to the mature structure.
Identifier: GO:0003279
Synonyms: heart septum development
Parent terms: is a animal gross anatomical part developmental process; part of cardiac chamber development
Child terms with annotated genes: ventricular septum development (19); atrial septum development (8); cardiac septum cell differentiation (1); cardiac septum morphogenesis (26)
